HS3ST5
Homo sapiens, miEAA, miRTarBase mature

microRNAs (9):
hsa-miR-3120-3p, hsa-miR-3606-3p, hsa-miR-4668-3p, hsa-miR-4668-5p, hsa-miR-513a-3p, hsa-miR-513c-3p, hsa-miR-539-5p, hsa-miR-548c-3p, hsa-miR-7151-5p
